Organism: Homo sapiens
Source: ChEA3, GTEx co-expression library
Content: the 300 genes whose expression follows the factor's most closely across GTEx samples

Co-expressed genes (300):
TUT7, BAZ1A, ZNF800, WAPL, KDM7A, IPMK, VTI1A, RNF169, CHIC2, WDR26, RNF111, DHX8, DR1, HAPSTR1, COP1, SRPK1, CMTM6, PRICKLE3, KDM5A, TET2, ZNF410, USP15, ZNF654, ATP11B, PATL1,
HECA, HBP1, EXOC8, OTULIN, SMNDC1, PLEKHF2, SNW1, DEDD, ADAM17, AFG2B, KAT6A, THYN1, TMEM154, NOD2, SPRTN, CD99P1, RIOK3, DTX3, MED13, GAPVD1, MEGF8, SP1, PTBP3, ZNF143, N4BP1,
ZNF217, ZNF586, GMEB1, ATP7A, CCNK, ZSCAN18, MGME1, BRD4, MTF1, CLEC2B, CTDP1, ZW10, ZNF398, SPTY2D1, SERTAD2, CD55, ZNF582-DT, ZBTB43, DUSP11, NUP153, WTAP, RCOR1, ELL, ARPC2, DDX59,
ATAD2B, ARF6, PGGT1B, HSPBAP1, TFIP11, CASP4, ABHD13, NRBF2, SERPINB8, ELF1, GNAI3, BBS1, BEX3, UBAP1, TAF12, MARCHF7, SRP14, DIAPH1, TANK, TRAF6, ETV3, VCPIP1, R3HCC1L, RNF149, LRRC57,
AGO2, CD44, CAPZA1, TOX4, ZNF667-AS1, PLIN3, MYNN, CRNKL1, PIAS1, TCP11L2, RAD23B, TMEM25, ETF1, CLP1, EIF1AD, XRN1, ZC3H12B, NRSN2, UBE2R2, MPZL3, ZNF267, SSH2, ATG7, RAMAC, SNIP1,
TMEM9, AP4E1, UBAC2, TBC1D22B, OXSR1, RP2, SCYL3, MORC3, ABT1, MCMBP, SLC15A4, SCAF4, SH3GLB1, FNIP1, WHAMM, NFATC3, AGO4, MAGEH1, MAP3K2, BCL6, GTF2B, ARL3, CCNT1, BCL10, BIN3,
IL6R, MED6, DNTTIP2, BEX4, UBALD2, RTL8C, STK40, BARD1, ARIH1, RIC1, YTHDF2, GNL3L, PCYT1A, ACAP2, ABI2, SBNO2, GATAD2A, ABHD14A, TNFRSF10A, NCK1, IRAK2, TUBG2, NAT14, SMG1P5, CDYL,
SPPL2A, ZNF264, P4HTM, ZNF394, HMGN3, GDAP2, ZNF540, RIOK1, GCC1, MAPK14, PRPF18, ABHD5, RNF135, MAGEF1, LIPN, IGF2R, ISY1, TCEAL2, TMEM8B, BRD3OS, RC3H1, TP53RK, ZC3H7B, ME3, REL,
MORN4, ACTR1B, TOM1, RELB, WDR43, DNTTIP1, KHDC1, ATF6, CDC42BPA, PPP4C, GPRASP2, LACTB, GALNT1, PPP1R26, USP11, SLC49A4, RBM7, GABPB1, ZDHHC5, TLE5, CRLF3, RBM15, SLC2A11, PROKR1, KDM6A,
SEC24B, LINC02035, CCDC106, ARL6IP6, RSBN1, ZNF438, FBXO38, ITPRIP, LINS1, RLF, MOCS2, MAP2K3, FBXL20, DAPP1, CDK7, NDFIP1, PLP2, AP5B1, CYB5R4, UBE2D3, SMG1P3, TGS1, CDIP1, FBXO28, SMCR8,
SLC30A6, CHST10, RHBDF2, YY1AP1, GPRASP1, TCEA2, LIMK2, NAMPT, GATD1, ZBTB34, MPPE1, MAP9, USP51, ALKBH1, ELF4, NDEL1, MAP6, STX11, EFL1, TLE3, SNAP23, GNA13, ATXN7, GNL2, TRIM25,
SLC12A6, PPP2R2A, GDI1, RIT1, CFLAR-AS1, TTI2, VPS45, CASD1, CYREN, MT-ND3, SPRYD3, TRIM38, ZNF781, SLC45A1, DNAL1, APBB1, ZNF526, TMEM126B, TUB, ARHGAP44, ATP6V0E2, CACUL1, PLEKHA6, ALPK1, PNRC1

Transcription factor: BACH1 (BTB domain and CNC homolog 1)
